Organism: Homo sapiens
Source: Alliance of Genome Resources disease annotations
Evidence codes: IAGP association of genotype and phenotype; IEA electronic annotation

Associated genes (5):
- BDNF (brain derived neurotrophic factor): implicated, IAGP PMID:11840487
- LBX1 (ladybird homeobox 1): implicated, IAGP
- MYO1H (myosin IH): implicated, IAGP
- PHOX2B (paired like homeobox 2B): implicated, IAGP PMID:24799442; IAGP PMID:19201717; IAGP | implicated via orthology, IEA based on Phox2b (Mmu)
- TLX3 (T cell leukemia homeobox 3): implicated via orthology, IEA based on Tlx3 (Mmu)

Disease: congenital central hypoventilation syndrome
An autonomic nervous system disease characterized by reduced responsiveness of the respiratory center to carbon dioxide, diminished pupillary light responses, and other symptoms related to defects in the autonomic nervous system and that has material basis in most commonly heterozygous mutation in the PHOX2B gene on chromosome 4p13 and less frequently mutations in the RET, GDNF, EDN3, BDNF, or ASCL1 genes.
Identifier: DOID:0060731
Synonyms: CCHS; congenital central alveolar hypoventilation syndrome; congenital central hypoventilation; congenital failure of autonomic control; congenital Ondine curse; idiopathic congenital central alveolar hypoventilation
Parent terms: is a autosomal dominant disease; is a physical disorder; is a autonomic nervous system disease; is a syndrome; is a Hypoventilation; is a central sleep apnea
